Organism: Macaca mulatta
Source: Gene Ontology annotations
Aspect: biological process
Evidence codes: IBA biological aspect of ancestor; IEA electronic annotation

Genes annotated directly (4):
- ALDH1A1 (aldehyde dehydrogenase 1 family member A1): involved in, IBA
- ALDH1A2 (aldehyde dehydrogenase 1 family member A2): involved in, IBA
- ALDH1A3 (aldehyde dehydrogenase 1 family member A3): involved in, IBA
- DHRS9 (dehydrogenase/reductase 9): involved in, IBA; IEA

GO term: 9-cis-retinoic acid biosynthetic process
The chemical reactions and pathways resulting in the formation of 9-cis-retinoic acid, a metabolically active vitamin A derivative.
Identifier: GO:0042904
Synonyms: 9-cis-retinoic acid anabolism; 9-cis-retinoic acid biosynthesis; 9-cis-retinoic acid formation; 9-cis-retinoic acid synthesis
Parent terms: is a retinoic acid biosynthetic process; is a 9-cis-retinoic acid metabolic process
